Organism: Rattus norvegicus
Source: Alliance of Genome Resources disease annotations
Evidence codes: IMP mutant phenotype

Associated genes (1):
- Prnp (prion protein): implicated, IMP PMID:29157304

Disease: scrapie
A fatal disease of the nervous system in sheep and goats, characterized by pruritus, debility, and locomotor incoordination. It is caused by proteinaceous infectious particles called PRIONS.
Identifier: DOID:5434
Synonyms: Rida
Parent terms: is a prion disease; is a Sheep Diseases
